# HEMATOXYLIN

Organism: Homo sapiens
Source: DSigDB
Evidence: text mining of abstracts

Genes named with it (194):
- ABCA1: PMID 20637160, 22822193, 21436792, 23815988, 20586759, 23001445
- ACE (angiotensin I converting enzyme): PMID 22834875, 22788810, 22788810, 23151234, 24602481, 22342460
- ACHE: PMID 20397119, 20848287, 21641840, 23798809, 20495540, 21681343
- ACKR5: PMID 22004942, 20808237, 20482799, 21444256, 25053546, 20394858
- ACOX2: PMID 24258358, 24410878, 24488209, 22079146, 20093708, 21929994
- AGT: PMID 22943310, 21373977, 21269478, 22979933, 23997803, 21487074
- AKR1B1: PMID 21865121, 21519348, 19914648, 22152882, 24010502, 23821208
- ALB: PMID 24220423, 20009776, 20047614, 22733560, 21700942, 20808237
- APP: PMID 20036546, 22554777, 23141581, 21108937, 20727192, 21077434
- AQP5: PMID 20107177, 21999223, 21999223, 24612929, 24612929, 23663346
- ASPA (aspartoacylase): PMID 21738824, 22574303, 22558563, 22624123, 22558605, 22540101
- ASRGL1: PMID 20878918, 21688541, 24256163, 25053546, 25084008, 24265840
- AURKB: PMID 23798862, 24520545, 22339683, 22394390, 22822193, 22362454
- AWAT2: PMID 20517106, 20305881, 23108018, 21764076, 22453848, 24607550
- BCL2: PMID 23134953, 22393978, 22661892, 20732541, 24506957, 20117302
- BDNF-AS: PMID 22362669, 22362669, 22335898, 20659542, 21600966, 23680456
- BMP2: PMID 23542071, 20573533, 24090366, 23506394, 23506394, 23838059
- BMP7: PMID 21110425, 23181588, 22763224, 21305726, 21305726, 22762034
- BTF3P11: PMID 19948337, 23348347, 23273362, 20140051, 24930509, 24930509
- CA3: PMID 20800172, 20546707, 23103712, 23286786, 21157470, 24594056
- CASP3: PMID 20856040, 24988329, 21805153, 20960169, 20643669, 22521465
- CASP8: PMID 21397547, 21757995, 24983900, 22246336, 22207725, 24899816
- CASP9: PMID 20070171, 24983900, 22246336, 22207725, 24189031, 24204937
- CBL: PMID 24205877, 22537963, 20661545, 21269478, 21936721, 22633981
- CCN2: PMID 20620541, 21426648, 22164494, 22135152, 22908328, 21487074
- CD1A: PMID 24574647, 24602225, 23772299, 23652896, 22362454, 22540084
- CD34: PMID 24898785, 21429354, 22080065, 23089964, 24723973, 23801316
- CD4: PMID 21448424, 24874480, 22534983, 24006663, 22385761, 21901245
- CD44: PMID 24527751, 23910311, 23181588, 20664793, 21054997, 20156112
- CD68: PMID 19904550, 22080065, 24602225, 22363088, 24450575, 20583245
- CD7: PMID 20729537, 23629443, 22326896, 21611108, 22503055, 21055173
- CD8A (CD8 subunit alpha): PMID 24874480, 24222162, 22885621, 24006663, 23807027, 23558576
- CDH2: PMID 21240516, 20224260, 23441675, 23830402, 20534996, 20534996
- CDKN2A: PMID 23110011, 24660084, 21440378, 22197542, 23625596, 22385604
- CDT1 (chromatin licensing and DNA replication factor 1): PMID 23189248, 23626610, 21518320, 21518320, 22771642, 23543356
- CDX2: PMID 24974686, 22783055, 22330123, 24955710, 22180717, 23864778
- CEACAM1 (CEA cell adhesion molecule 1): PMID 20188608, 23610651, 23091383, 21850206, 24482790, 21773701
- CEACAM3 (CEA cell adhesion molecule 3): PMID 23765239, 23765239, 20853024, 22746391, 22653352, 23476861
- CFB: PMID 24616783, 23285417, 24813106, 23003920, 24518412, 23291917
- CKAP4: PMID 24767894, 22682073, 22339683, 19796089, 21439221, 20418557
- COX8C (cytochrome c oxidase subunit 8C): PMID 20131371, 23525569, 21821448, 24841620, 20401837, 24150751
- CSF3: PMID 20603867, 22498142, 23167836, 23167836, 23761490, 22241502
- CSPG4: PMID 23255123, 24003365, 24867716, 20571835, 23772162, 24065227
- CXCL12: PMID 24090366, 24090366, 23561805, 23273362, 20350434, 22241502
- CXXC1: PMID 22676377, 20613590, 23091383, 23091383, 21726066, 20070748
- CYCS: PMID 23899510, 20188143, 22652377, 22882854, 22207725, 23988432
- CYP2C8: PMID 24331373, 24526809, 24526809, 22291795, 22540071, 23608357
- CYREN: PMID 21424064, 24435712, 23326127, 21978937, 21538637, 22372668
- DDR2: PMID 24827687, 22406903, 22863209, 20679958, 21976595, 24294967
- DECR1: PMID 23929758, 21096603, 21487074, 23151234, 23879473, 22342460
- DES (desmin): PMID 23801316, 20608546, 20373332, 22476899, 23640432, 25015608
- DNTT: PMID 20929409, 22406479, 23134953, 20583245, 24292570, 22052021
- EDN1: PMID 22415353, 21396478, 22979933, 22979933, 20306886, 20306886
- EFEMP2: PMID 21908481, 21849120, 21975048, 23883798, 20973788, 24079715
- EGF: PMID 20172780, 21921763, 22859850, 21143032, 22696210, 21084063
- EGFR: PMID 23408720, 24294366, 23333890, 20679958, 25063898, 23983313
- ELF3: PMID 24615109, 22393978, 24954347, 24321753, 22288611, 23328471
- ELSPBP1: PMID 24426428, 22476899, 21481479, 22687056, 24392438, 23798070
- ENO1: PMID 24614895, 21623072, 23143000, 20443104, 21181300, 23988381
- ERBB2 (erb-b2 receptor tyrosine kinase 2): PMID 20172780, 25063898, 23821208, 21660679, 23393332, 24647569
- ESR1 (estrogen receptor 1): PMID 22436624, 19328463, 22152882, 21551965, 21068066, 22653352
- ETFB: PMID 21843697, 21151583, 22019164, 23996202, 22058590, 20002980
- F9: PMID 24021475, 22205697, 25036511, 21902615, 20657835, 22641469
- FGF13 (fibroblast growth factor 13): PMID 23472313, 20578862, 22782937, 23084629, 24445989, 23139139
- FLT1: PMID 21507376, 23384727, 20104492, 23221067, 24627253, 24932088
- FN1 (fibronectin 1): PMID 22917803, 21811902, 20065987, 21501931, 19849692, 23207449
- FOXP3: PMID 24199758, 22093153, 23531479, 24717872, 22554834, 24573301
- GCH1: PMID 21555000, 22411183, 23940951, 20232237, 23769156, 24657391
- GCK (glucokinase): PMID 22373012, 24300729, 22314026, 24748218, 22666930, 19624594
- GFAP: PMID 21334867, 21538637, 23264093, 25028546, 24445989, 24595389
- GINS1: PMID 21276281, 22958216, 22455120, 22225954, 20669675, 23697029
- GJA1: PMID 21273537, 21273537, 21273537, 20130277, 20130277, 24733040
- GPX1: PMID 20233602, 20446790, 23091142, 20823052, 24817064, 23429070
- HBA1 (hemoglobin subunit alpha 1): PMID 22947279, 20075709, 22186502, 24167753, 25025042, 20413271
- HBB: PMID 22906986, 23764696, 24065811, 21228065, 23157441, 20119717
- HEBP1: PMID 23716997, 22004488, 24519665, 24912641, 24735565, 24735565
- HERC2: PMID 23108021, 22829208, 23429070, 23584448, 24667618, 24627253
- HMOX1: PMID 25053546, 24054849, 23429070, 20943075, 24667618, 21725753
- HRAS: PMID 23576371, 23384396, 21412070, 22041919, 24718855, 22180717
- HSD17B1 (hydroxysteroid 17-beta dehydrogenase 1): PMID 20664793, 21763841, 22360855, 22040566, 24932088, 23887192
- HSPA4: PMID 21109264, 20226206, 21476895, 23443989, 21251083, 21853458
- ICAM1: PMID 23928509, 24631282, 24631282, 21492877, 21492877, 21939782
- IFNG: PMID 20500683, 24935333, 23157441, 22185703, 20698046, 20698046
- IGFBP1: PMID 21440462, 21643004, 21216306, 23806038, 23806038, 22758598
- IL10: PMID 21256928, 21911118, 22176555, 23024709, 21669171, 21939782
- IL13: PMID 20691804, 21294974, 23905098, 24723965, 23632310, 20072850
- IL1B: PMID 20368105, 23561481, 23561481, 22749866, 20707201, 23092159
- IL27: PMID 22176555, 23711864, 23702425, 24601888, 24717872, 22898287
- IL4: PMID 21256928, 22004942, 20500683, 23234779, 23234779, 22280552
- IL5: PMID 24723965, 22810368, 21967528, 23632310, 22185735, 22613653
- IL6 (interleukin 6): PMID 23054191, 22366269, 21242275, 24719855, 24157154, 21763372
- INS: PMID 20692396, 23728200, 23563373, 22069264, 21812648, 21228065
- IRF6: PMID 20637158, 21611900, 21242275, 24594415, 23053716, 21933310
- ISYNA1: PMID 21883708, 22449257, 24151865, 24819503, 23561481, 21434884
- ITGB1: PMID 20664793, 23508294, 21054997, 23158279, 22592978, 22580002
- KDR: PMID 24827687, 24059416, 23732650, 24377858, 24377858, 24858311
- KIT: PMID 21165331, 22277785, 22972433, 20732541, 24169863, 19614858
- KRT10: PMID 24705378, 22863209, 22004488, 23696602, 21824128, 22276657
- KRT18: PMID 24381624, 20624660, 19624594, 21733075, 21809029, 22612238
- KRT19: PMID 22684906, 24835292, 20105590, 24722182, 22101727, 22101727
- KRT5: PMID 21420886, 21420886, 21944823, 21511272, 20337894, 23734085
- KRT7: PMID 20528966, 20528966, 20579631, 23258097, 20853024, 23996202
- KRT8: PMID 23613402, 22321631, 24388735, 24145993, 20950219, 20035116
- LCN1 (lipocalin 1): PMID 22758395, 21756545, 21791367, 22912546, 24744204, 23283489
- LDHA: PMID 24464728, 22717658, 23700557, 24278527, 20454829, 22354086
- LEP: PMID 21812648, 20826994, 23806576, 22491615, 21607623, 22566993
- LGALS2: PMID 22019164, 21262205, 20502915, 20502915, 21945545, 23179497
- LNPEP: PMID 24438783, 21175568, 22943310, 20232237, 24930509, 22579464
- MAP1LC3A: PMID 24730400, 21330634, 21538457, 24300268, 24418026, 24418158
- MAPK3: PMID 20546707, 21355419, 24809625, 22451267, 23888175, 23815988
- MAPK8: PMID 21276281, 20586759, 24641844, 24435585, 24435585, 23711830
- MITF: PMID 21697700, 23629445, 20514666, 22668579, 21797920, 23782678
- MLANA: PMID 21332809, 22688397, 23690928, 23629445, 23629445, 20514666
- MMP1: PMID 22870832, 22193222, 21277671, 21541657, 21541657, 20698913
- MMP13: PMID 23772162, 23649954, 21830104, 21830104, 21656169, 21609638
- MMP2: PMID 20155461, 22870832, 24481098, 24481098, 24286418, 24286418
- MMP24: PMID 23649954, 23990219, 24002154, 25035793, 22528580, 22030458
- MMP3: PMID 21271581, 20494151, 20494151, 20494151, 21656169, 21816022
- MMP9: PMID 24520545, 20233602, 20233602, 21679519, 23526218, 21895523
- MOG: PMID 24250492, 22245971, 22245971, 24411589, 24411589, 24090415
- MPO: PMID 23728200, 21153664, 23541813, 24730400, 20850932, 21329954
- MSC: PMID 23498813, 23264093, 21790675, 23268272, 24090366, 23432413
- MTR: PMID 21516513, 21238597, 21233178, 24250492, 24274996, 22245971
- MUC5AC: PMID 21609628, 22402586, 23301612, 20026066, 22754714, 22644656
- MXD3: PMID 21444256, 24827625, 22451267, 23840118, 24746639, 21518553
- MYC: PMID 22060291, 23869766, 20645813, 21878234, 23864778, 23283489
- NCAM1: PMID 20216406, 22511850, 21676435, 24393915, 23840974, 24886298
- NELFCD: PMID 21631601, 22541109, 19922796, 23107824, 23702425, 22805088
- NES: PMID 23826515, 20476887, 23143000, 22360855, 24519516, 20659542
- NFKB2 (nuclear factor kappa B subunit 2): PMID 20647245, 23307276, 24024330, 23983313, 23183089, 24659138
- NGF: PMID 24822265, 24458144, 23234779, 21933631, 21717507, 23288991
- NGFR: PMID 20848287, 23288991, 22388763, 24456748, 24456748, 22580002
- NKX2-1: PMID 22117833, 22687056, 22687056, 24485468, 24746197, 24030743
- NSG1: PMID 19214812, 24166359, 23158058, 21787594, 23588252, 21258771
- OPTN: PMID 21302028, 22800956, 20338604, 24439077, 23183089, 19958244
- PALS2 (protein associated with LIN7 2, MAGUK p55 family member): PMID 24219143, 25021608, 23874391, 24231100, 19959557, 20556832
- PAX3: PMID 24082731, 23211296, 21346826, 24331373, 24305289, 24485468
- PCNA: PMID 23133205, 21809619, 20605181, 24132655, 24426428, 22266006
- PDXP: PMID 20354418, 23211296, 23139277, 23139277, 22177494, 22177494
- PGD (phosphogluconate dehydrogenase): PMID 21906525, 20713302, 22225954, 20026066, 24595737, 21851829
- PGR: PMID 22234191, 22345009, 21551965, 23485771, 20337826, 20135135
- PHF11: PMID 24574661, 21033302, 21855040, 24049289, 22146585, 21824128
- PLAT: PMID 21700942, 22732142, 23474915, 23474915, 21339035, 21339035
- PLXNA3: PMID 23887293, 20661148, 22944372, 22800343, 24521900, 23493524
- POLD4: PMID 22822193, 24790858, 20586759, 23001445, 23740517, 22710392
- POTEF: PMID 24125038, 21983021, 21547908, 21850206, 20494151, 21840330
- PPARG: PMID 22164281, 22772067, 23618468, 21139581, 21956145, 24662048
- PR@: PMID 23485771, 22675958, 21286874, 23328471, 22460856, 20629612
- PRSS2: PMID 22050094, 21426642, 23949283, 24152502, 24803811, 20337769
- PRSS3: PMID 22687329, 20130277, 20119717, 22102566, 23798070, 20624384
- PTGS1: PMID 25091992, 24091559, 21129455, 21084063, 22718145, 21375803
- PTK2B: PMID 22336306, 24065227, 23745271, 21524889, 23340653, 22867974
- PTPRC: PMID 21468583, 23867717, 21921763, 21091080, 21091080, 21457160
- RASGRF1: PMID 21633534, 20081568, 24286418, 24954347, 23876175, 22592978
- RHO: PMID 20619698, 24362357, 20656341, 23939422, 24004679, 23218698
- RNASEH2A (ribonuclease H2 subunit A): PMID 24065227, 20082569, 22185703, 21415432, 21415432, 24647112
- ROCK1: PMID 21575557, 22143494, 20548228, 20548228, 22060291, 20141964
- RPS19: PMID 22065920, 23940951, 21816143, 24489137, 24489199, 24755145
- RUNX2: PMID 21714934, 19940863, 21205997, 22101727, 22009963, 24059416
- S100A1: PMID 21225426, 21298720, 21811902, 23809460, 23554024, 22339683
- SDC1: PMID 19801162, 20224260, 20401837, 21457160, 21346161, 21346161
- SERPINB2: PMID 21672429, 23474915, 23474915, 21487074, 21339035, 23573292
- SETD2: PMID 24684437, 23850058, 21688077, 22898286, 24481264, 22232563
- SLC17A5: PMID 23833717, 21345630, 21554147, 25053546, 21223822, 22850641
- SLC25A20 (solute carrier family 25 member 20): PMID 23114630, 21326343, 21371894, 23484669, 21262205, 21764704
- SLC4A1: PMID 22944372, 23518495, 24259030, 22322951, 24641399, 20002980
- SLC4A3: PMID 22944372, 24259030, 22322951, 24641399, 20002980, 20337894
- SLC6A8: PMID 20552410, 24300729, 21503793, 22941164, 24019550, 21377648
- SLC7A1: PMID 21869901, 21329954, 20233602, 21824472, 24943018, 25053546
- SLN: PMID 21989664, 22740059, 22868365, 20226909, 20818649, 21879268
- SMAD2: PMID 22532183, 21789397, 23927476, 20874717, 22367596, 23973787
- SMAD4: PMID 19940863, 22532183, 21789397, 21412070, 24806485, 22455120
- SOD1: PMID 23675786, 22800896, 25053546, 22718145, 23658489, 23377803
- ST3GAL4: PMID 20630572, 24885095, 25054159, 23983373, 19808044, 21922635
- STAT3: PMID 22355274, 24733040, 24161994, 20669675, 22427843, 23761490
- STXBP1: PMID 22912905, 21355419, 21435670, 22203610, 22203610, 21312066
- SYP: PMID 20045117, 22506352, 20216406, 21457160, 22226841, 22687056
- TAOK1: PMID 22960146, 22661892, 23069760, 24735651, 24935336, 21093411
- TENM1: PMID 22197861, 21902722, 22722529, 23487441, 24222162, 20572048
- TJP1: PMID 23801859, 23801859, 21534849, 24531150, 23140788, 22682521
- TLR2 (toll like receptor 2): PMID 24452476, 23521017, 22336013, 22336013, 24943733, 24420858
- TLR4: PMID 21827576, 21827576, 24131845, 24131845, 23548127, 23574143
- TM7SF2: PMID 22336306, 22336306, 24059416, 24059416, 23652418, 21819747
- TNF: PMID 22481373, 21911118, 23054191, 20451965, 21492877, 23017785
- TNFRSF8: PMID 24152502, 22495727, 23840974, 24511402, 21320326, 20337769
- TNFSF11: PMID 24075660, 24127866, 19948337, 23348347, 23273362, 24054849
- TP53: PMID 21855381, 24426428, 23800698, 21151583, 21439221, 23384396
- TPSD1: PMID 22117967, 21225510, 21225510, 21854415, 24902369, 22509749
- TRAPPC9: PMID 24011427, 20637160, 21724252, 22176555, 24356544, 24845706
- TYRP1: PMID 22777679, 23125082, 23533291, 24977008, 20931684, 21311409
- VCAM1: PMID 21615604, 20462391, 20800268, 22645626, 22645626, 22452605
- VEGFA: PMID 23452626, 22527018, 21524815, 24011427, 24298370, 23084629
- VIM: PMID 20028992, 21401741, 22209503, 24098684, 22476899, 20458241
- VWF: PMID 21319339, 22865391, 22378701, 21666790, 24631105, 23114785
